# METYROSINE

Organism: Homo sapiens
Source: DSigDB
Evidence: ChEMBL activity

Targets (5):
- CYP2D6 (cytochrome P450 family 2 subfamily D member 6 (gene/pseudogene))
- CYP3A4 (cytochrome P450 family 3 subfamily A member 4)
- CYP2C9 (cytochrome P450 family 2 subfamily C member 9)
- CYP1A2 (cytochrome P450 family 1 subfamily A member 2)
- CYP2C19 (cytochrome P450 family 2 subfamily C member 19)
